apyrase activity
Schizosaccharomyces pombe, Gene Ontology annotations

Catalysis of the reaction: a ribonucleoside 5'-triphosphate + 2 H2O = a ribonucleoside 5'-phosphate + 2 phosphate. This reaction consists of two distinct successive phosphate-releasing steps, with NDPs as intermediates. Apyrases are active against both di- and triphosphate nucleotides (NDPs and NTPs) and hydrolyze NTPs to nucleotide monophosphates (NMPs).

Identifier: GO:0004050
Parent terms: is a pyrophosphatase activity
Aspect: molecular function
Evidence codes: EXP inferred from experiment; IEA electronic annotation

Genes annotated directly (1):
- ynd1 (apyrase): enables, EXP PMID:12686557; IEA
